Organism: Homo sapiens
Source: MSigDB 2026.2.Hs, Reactome pathways

Members (77):
- HDAC5 (histone deacetylase 5)
- MAF (MAF bZIP transcription factor)
- RBBP4 (RB binding protein 4, chromatin remodeling factor)
- CBX6 (chromobox 6)
- MTA2 (metastasis associated 1 family member 2)
- RBBP7 (RB binding protein 7, chromatin remodeling factor)
- HDAC1 (histone deacetylase 1)
- CREBBP (CREB binding lysine acetyltransferase)
- HDAC10 (histone deacetylase 10)
- NFATC2 (nuclear factor of activated T cells 2)
- HDAC4 (histone deacetylase 4)
- RNF2 (ring finger protein 2)
- HDAC11 (histone deacetylase 11)
- ETS1 (ETS proto-oncogene 1, transcription factor)
- ASH2L (ASH2 like, histone lysine methyltransferase complex subunit)
- SCMH1 (Scm polycomb group protein homolog 1)
- CHD3 (chromodomain helicase DNA binding protein 3)
- CBX8 (chromobox 8)
- SNW1 (SNW domain containing 1)
- HDAC2 (histone deacetylase 2)
- CBX2 (chromobox 2)
- NCOR2 (nuclear receptor corepressor 2)
- GATAD2B (GATA zinc finger domain containing 2B)
- BATF (basic leucine zipper ATF-like transcription factor)
- IL13 (interleukin 13)
- GATA3 (GATA binding protein 3)
- KAT2A (lysine acetyltransferase 2A)
- STAT6 (signal transducer and activator of transcription 6)
- PHC2 (polyhomeotic homolog 2)
- HDAC7 (histone deacetylase 7)
- SMARCA4 (SWI/SNF related BAF chromatin remodeling complex subunit ATPase 4)
- HDAC6 (histone deacetylase 6)
- MEN1 (menin 1)
- RBPJ (recombination signal binding protein for immunoglobulin kappa J region)
- RBBP5 (RB binding protein 5, histone lysine methyltransferase complex subunit)
- MTA1 (metastasis associated 1)
- FOS (Fos proto-oncogene, AP-1 transcription factor subunit)
- JUN (Jun proto-oncogene, AP-1 transcription factor subunit)
- IL4R (interleukin 4 receptor)
- BMI1 (BMI1 proto-oncogene, polycomb ring finger)
- MAML1 (mastermind like transcriptional coactivator 1)
- IRF4 (interferon regulatory factor 4)
- DPY30 (dpy-30 histone methyltransferase complex regulatory subunit)
- STAT5B (signal transducer and activator of transcription 5B)
- NOTCH2 (notch receptor 2)
- HDAC3 (histone deacetylase 3)
- RAD50 (RAD50 double strand break repair protein)
- TBL1XR1 (TBL1X/Y related 1)
- RING1 (ring finger protein 1)
- NOTCH1 (notch receptor 1)
- CBX4 (chromobox 4)
- POU2F1 (POU class 2 homeobox 1)
- KMT2A (lysine methyltransferase 2A)
- MAML2 (mastermind like transcriptional coactivator 2)
- MAMLD1 (mastermind like domain containing 1)
- EP300 (EP300 lysine acetyltransferase)
- IL5 (interleukin 5)
- KLF13 (KLF transcription factor 13)
- MBD3 (methyl-CpG binding domain protein 3)
- SATB1 (SATB homeobox 1)
- TBX21 (T-box transcription factor 21)
- PHC3 (polyhomeotic homolog 3)
- NCOR1 (nuclear receptor corepressor 1)
- HDAC9 (histone deacetylase 9)
- CHD4 (chromodomain helicase DNA binding protein 4)
- MTA3 (metastasis associated 1 family member 3)
- YY1 (YY1 transcription factor)
- TBL1X (transducin beta like 1 X-linked)
- KAT2B (lysine acetyltransferase 2B)
- MAML3 (mastermind like transcriptional coactivator 3)
- IL4 (interleukin 4)
- WDR5 (WD repeat domain 5)
- GATAD2A (GATA zinc finger domain containing 2A)
- PHC1 (polyhomeotic homolog 1)
- HDAC8 (histone deacetylase 8)
- STAT5A (signal transducer and activator of transcription 5A)
- POU2F2 (POU class 2 homeobox 2)

Set: REACTOME_DIFFERENTIATION_OF_NAIVE_CD4_T_CELLS_TO_T_HELPER_2_CELLS_TH2_CELLS
Differentiation of naive CD4+ T cells to T helper 2 cells (Th2 cells)
Exact source: R-HSA-9976102
